Organism: Homo sapiens
Source: miEAA, miRPathDB GO Biological process mature

microRNAs (2):
- hsa-miR-29b-3p
- hsa-miR-378a-3p

microRNA set: regulation of exocytosis
